nuclear microtubule
Canis lupus familiaris, Gene Ontology annotations

Any microtubule in the nucleus of a cell.

Identifier: GO:0005880
Parent terms: is a microtubule; part of nucleus
Aspect: cellular component
Evidence codes: IEA electronic annotation

Genes annotated directly (1):
- HAUS8 (HAUS augmin like complex subunit 8): located in, IEA
